Transcription factor: PAX1 (paired box 1)
Species: Homo sapiens
Database: ChEA3 tissue library, all tissues
Content: genes co-expressed with the factor in samples of this tissue

Co-expressed genes (300):
ZBED10P CHGA GCM2 PTH KCNJ16 LRRC61 ATP1B1 IPMK CASR CFB COL6A6 BSPRY INPP5J SLC17A5 RAPGEF5 SYT12 KIF13B RARRES2 EPB41L3 TCN1 LGI2 PAX9 RCAN1 MAFB KL
PLAT CISD1 AFAP1L2 ITGB6 PTHLH SPOCK3 EPGN CDSN PTPN23 ACSL3 ZBTB45P2 CD109 GADD45A GLS GREM2 ISYNA1 FOXL2 RNF213 TMTC1 PDLIM1 FBXO2 STEAP3 ESRRG DMRT2 SLC36A1
EMILIN2 SGK1 TBC1D1 RASAL1 ATP1A1 TINF2 RALB PALM3 KANSL1L HSPA2 RAB17 VSTM4 C4B RNF217 VDR HMGXB3 SLC4A2 CD59 ITGA2 RAB11FIP5 VDAC2P2 ARHGEF37 CA5B ITGAV RAB19
RCBTB1 CAPN2 ZNF664 ENDOD1 KCNIP3 SLC31A2 LAMB2 RGL3 ZBTB45P1 PLCB1 WDTC1 ATP6AP2 CITED2 SOWAHB PACS1 FILIP1L CMTM4 ETS2 FAM107B SLC26A4 TMEM245 HIF1A ST8SIA5 PPP1R3B C4A
HCAR1 KCNK3 TJP2 SLC7A2 KIAA1549L SPSB1 MYO1D POU2F3 GPD1L OSGIN2 FOXL2NB YPEL2 MLLT6 PNPLA6 AOPEP RPS3AP23 HSPB8 SREBF2 CCDC86 CDH1 SLC7A8 RP11-247I13.6 SHISAL1 ABCG1 SERINC2
CHRNA4 DUX4L34 NUCB1 RAB15 WWC1 ANO6 SLC12A4 CDC50A SPATA17 C2CD2 SYK PTMS TNFRSF12A MYO5B DNAH11 EHF INSC SH3GL1P3 CXCL16 CGN CRIM1 CLIP1 ERP29 MCC NHSL3
AC068279.3 TRAV26-2 DSG2 S100A11 ARFGEF2 ARHGEF12 ACTN4 DHRS7 SYCP2L SIX4 MYO5A DNMBP OGDH LRP10 LYNX1 ATP10D ADAM23 TLE2 NDUFB4P3 RPS3AP35 GABRP TMEM185A SNRPCP20 PARP1 TRBV6-3
FMN2 PCDHAC1 DUX4L26 DOP1B FNDC4 WWP1 CYB5A CLEC2D CLTB EFCAB14 RPS10P18 RP11-436M15.1 ITGA1 ANKRD52 SGPP2 SSC4D RP11-1223D19.5 CA13 RPL39P36 MACIR KIF1C GAS6 RBM47 ZBTB4 GATA3
ATP11A MAPK13 SLC38A2 DIAPH1 RP11-235D19.4 TRIM8 CAB39L PSD4 TRAV26-1 MYO3B ALCAM EBF4 ARHGEF5 GRAMD4P7 TMEM184C RP4-734P14.4 ZC3H7B GCNT1 KIFC3 MCTP2 PRB4 TCP11X2 KIR2DS4 MYBPC2 EPHA1
PCDHAC2 RBMS3 HOOK2 IMPA1P1 SIX1 MICOS10-NBL1 TRBV6-2 BNIP3P9 CD9 EYA2 NCKIPSD KRT18P12 ECE1 SPINT2 SPINT1 EPHX1 MAP7 GALM TRGV3 B4GALNT3 TRPV6 SLIT3 RP11-545M17.3 RP11-1J11.1 RP11-12A20.6
MEGF8 NUCB2 CYP39A1 EZR TAS2R3 DMRT3 PPIAL4G SESN3 SPTBN1 SLC25A23 ARF3 CLCNKA GAREM2 TNFSF10 ZSWIM8 BORCS8 STXBP5 ATP9A GRIK5 MSS51 RAI1 TEF KAZN ABC7-481722F1.1 ME1
NFIC TRIP12 AKR1B10P1 ZNF620 PC CLIC6 PGM1 MAST4 ID2 DSC2 CD4 CLDN4 TBX1 MAF KLRC2 RP11-404P21.8 ERMP1 KIF26B ARHGAP44 UNC119B RP11-20L24.1 ADAM18 MICALL1 CCN2 PRKD1
